Organism: Homo sapiens
Source: Harmonizome
Biomolecular interactions between metabolites and proteins curated from experimental studies

## Pyridoxine 5'-phosphate
A vitamin B6 phosphate that has formula C8H12NO6P. (Chemical Entities of Biological Interest Ontology, CHEBI_28803)
Genes: PDXK, PDXP

## Cystathionine
A modified amino acid generated by enzymic means from homocysteine and serine. (Chemical Entities of Biological Interest Ontology, CHEBI_17755)
Genes: CBS, CTH, KYAT1, KYAT3

## Estrone 3-sulfate
Genes: SULT1E1

## CAR(16:0)
Genes: CPT1A, CPT1B, CPT2

## 2-Oxo-3-hydroxy-4-phosphobutanoic acid
Genes: PSAT1

## Sorbitol
Genes: AKR1B1, AKR1B10, GLA, SORD

## Pantetheine
An amide obtained by formal condensation of the carboxy group of pantothenic acid and the maino group of cysteamine. (Chemical Entities of Biological Interest Ontology, CHEBI_16753)
Genes: PANK1, PANK2, PANK3, VNN1

## Glycolic acid
A 2-hydroxy monocarboxylic acid that is acetic acid where the methyl group has been hydroxylated. (Chemical Entities of Biological Interest Ontology, CHEBI_17497)
Genes: GRHPR, HAO1

## Tryptamine
An aminoalkylindole consisting of indole having a 2-aminoethyl group at the 3-position. (Chemical Entities of Biological Interest Ontology, CHEBI_16765)
Genes: AOC1, DDC, INMT, MAOA, MAOB

## 3-Hydroxybutanoyl-CoA
Genes: ECHS1, EHHADH, HADHA

## 6-Phosphogluconic acid
Genes: PGD, PGLS

## Citric acid
A tricarboxylic acid that is propane-1,2,3-tricarboxylic acid bearing a hydroxy substituent at position 2. It is an important metabolite in the pathway of all aerobic organisms. (Chemical Entities of Biological Interest Ontology, CHEBI_30769)
Genes: ACLY, ACO1, ACO2, CS

## S-Lactoylglutathione
Genes: GLO1, HAGH

## D-Aspartate
Genes: DDO

## dTDP-glucose
Genes: GALE

## Squalene
Genes: FDFT1, SQLE

## Myo-inositol hexakisphosphate
A myo-inositol hexakisphosphate in which each hydroxy group of myo-inositol is monophosphorylated. (Chemical Entities of Biological Interest Ontology, CHEBI_17401)
Genes: IP6K1, IP6K2, IPPK, PPIP5K1, PPIP5K2

## Methylimidazole acetaldehyde
Genes: ALDH3A1, AOC1, MAOA, MAOB

## Spermidine
A triamine that is the 1,5,10-triaza derivative of decane. (Chemical Entities of Biological Interest Ontology, CHEBI_16610)
Genes: PAOX, SMS, SRM

## Homocysteine
A sulfur-containing amino acid consisting of a glycine core with a 2-mercaptoethyl side-chain. (Chemical Entities of Biological Interest Ontology, CHEBI_17230)
Genes: AHCY, BHMT, CBS, KYAT1, KYAT3, MTR

## Xylulose 5-phosphate
A xylulose phosphate carrying a phospahte group at position 5. It is an intermediate metabolite in the pentose phosphate pathway. (Chemical Entities of Biological Interest Ontology, CHEBI_27354)
Genes: DDR2, RPE

## D-myo-Inositol 3,4,5,6-tetrakisphosphate
Genes: ITPK1

## Naphthalene-1,2-diol
A naphthalenediol that has formula C10H8O2. (Chemical Entities of Biological Interest Ontology, CHEBI_17435)
Genes: AKR1C1

## dUMP
A pyrimidine 2'-deoxyribonucleoside 5'-monophosphate having uracil as the nucleobase. (Chemical Entities of Biological Interest Ontology, CHEBI_17622)
Genes: DCTD, DTYMK, NT5C1B-RDH14, TK1, TYMS

## Erythrose 4-phosphate
Genes: ALDOA, ALDOB, ALDOC, DDR2, TALDO1

## 5'-Phosphoribosyl-N-formylglycinamide
Genes: GART, PFAS

## Citrulline
Genes: ASS1, NOS1, NOS2, NOS3, OTC

## D-Ornithine
The D-enantiomer of ornithine. It is an intermediate metabolite produced in the urea cycle. (Chemical Entities of Biological Interest Ontology, CHEBI_16176)
Genes: AOC1

## Lipoic acid
A heterocyclic thia fatty acid comprising pentanoic acid with a 1,2-dithiolan-3-yl group at the 5-position. (Chemical Entities of Biological Interest Ontology, CHEBI_16494)
Genes: ACSM1

## Hexose
Genes: GALK1, GALM


Collection: MW Enzyme Metabolite Associations
